Aplasia cutis congenita over posterior parietal area
Homo sapiens, Human Phenotype Ontology gene annotations

Identifier: HP:0007590
Parent terms: is a Aplasia cutis congenita over parietal area

Genes with this phenotype in their diseases (1):
- ARHGAP31 (Rho GTPase activating protein 31): Adams-Oliver syndrome 1 (OMIM:100300)
